Organism: Homo sapiens
Source: Gene Ontology annotations
Aspect: molecular function
Evidence codes: IBA biological aspect of ancestor; IDA direct assay; IEA electronic annotation; NAS non-traceable author statement; TAS traceable author statement

Genes annotated directly (12):
- HSPD1 (heat shock protein family D (Hsp60) member 1): enables, IDA (has input CASP3; part of positive regulation of execution phase of apoptosis) PMID:17823127
- TIMM50 (translocase of inner mitochondrial membrane 50): enables, IDA (has input CAPN1; has input CAPN2) PMID:32848200
- MEN1 (menin 1): enables, IEA
- APAF1 (apoptotic peptidase activating factor 1): enables, NAS PMID:15009102; TAS PMID:9267021
- BAD (BCL2 associated agonist of cell death): enables, IBA
- ST20 (suppressor of tumorigenicity 20): enables, IDA PMID:11857354
- CARD8 (caspase recruitment domain family member 8): enables, IDA (part of apoptotic process; has input CASP1) PMID:15030775; IDA PMID:31525884; IDA PMID:32840892; IDA PMID:33542150; 1 more
- NLRP12 (NLR family pyrin domain containing 12): enables, NAS PMID:12019269
- PYCARD (PYD and CARD domain containing): enables, NAS PMID:12019269; IBA
- NLRP1 (NLR family pyrin domain containing 1): enables, IDA (part of NLRP1 inflammasome complex assembly; occurs in cytosol; has input CASP1; directly positively regulates cysteine-type endopeptidase activity) PMID:22665479; IDA (part of NLRP1 inflammasome complex assembly; has input CASP1; directly positively regulates cysteine-type endopeptidase activity) PMID:22665479; IDA PMID:30291141; IDA (part of NLRP1 inflammasome complex assembly; has input CASP8) PMID:33852854; 3 more
- NLRP3 (NLR family pyrin domain containing 3): enables, IDA (has input CASP1) PMID:16407889; IDA (part of NLRP3 inflammasome complex assembly; part of protein maturation; has input CASP1; directly positively regulates cysteine-type endopeptidase activity) PMID:31189953
- AIM2 (absent in melanoma 2): enables, IDA (part of AIM2 inflammasome complex assembly; has input CASP1; directly positively regulates cysteine-type endopeptidase activity) PMID:19158679

GO term: cysteine-type endopeptidase activator activity
Binds to and increases the activity of a cysteine-type endopeptidase.
Identifier: GO:0140608
Parent terms: is a endopeptidase activator activity
